Gene set: Calu-6
Species: Homo sapiens
Database: Enrichr library DepMap CRISPR GeneDependency CellLines 2023
Set type: genes whose CRISPR knockout reduces the fitness of a cancer cell line
Resource: https://depmap.org/

Genes (372):
PCNP, SLC25A19, WAC, DUSP4, PC, IGLON5, LAMTOR4, CTNNBIP1, ACTR5, TMX2, UBE2K, SCNM1, CHKA, ABHD17A, AXIN1, H2AC7, NUP58, MT2A, PAQR6, ALG8, DUXA, SLC25A38, VTI1B, ZNF658, RNF40,
DIDO1, LSM14A, PPP6C, EP300, CAPRIN1, ITGAV, NR2C2AP, EXOC7, C17orf58, NDE1, RRAGA, SSBP3, TSPYL5, VPS8, SREK1, MIB1, RNF212B, GOT2, WDR26, PRKAR1A, PDCL3, LGALS9, POT1, ANKRD35, CDC25A,
PTMS, EXTL2, ANAPC13, PDCD6IP, TUBB4B, TOR2A, HAPSTR1, CSH2, SCAF1, UNC50, NDUFB4, LAGE3, KMT2B, KRABD5, INO80E, ILK, ZNF468, TFPT, CYB561, CS, DCTN1, VMA21, POM121, TROAP, HCFC1R1,
TPRKB, PDHB, FERMT2, NIPBL, RIF1, BMPR1A, LIAS, INHBE, NME2, RPRD1B, LCE1B, PLEKHM1, IDH3A, RSRC2, CTAGE1, TEFM, ARHGAP11A, BLTP2, LMNA, TIPRL, PNISR, NDUFS2, PTK2, EIF3K, SVBP,
KMT2D, GJA3, CYFIP1, VPS16, CAND1, SDHB, SERF2, UQCRQ, PFDN4, RAB10, CEPT1, ASNS, UBE2H, PEF1, MDH2, C9orf78, TGFBRAP1, INTS15, ASIC1, NPM3, POLR3D, C18ORF21, MYG1, RSAD1, NRDC,
PRDX2, LMBR1L, ATP2B1, FOXR1, LYSMD1, H2AC8, CDS2, USP18, PHF23, RAB6A, GLUL, FLII, MAEA, PRCC, INTS10, RRAGC, EIF5B, SCG5, LLPH, KRTAP17-1, DICER1, NKAPD1, KIAA1143, SMARCA4, INTS14,
VEZT, RAB7A, TOR1AIP2, CTC1, CASTOR1, THAP5, FAAP100, LENG1, PRDM10, XPR1, DLD, SINHCAF, THRAP3, GON4L, TACC3, SHOC2, MSL1, SPINT1, PCNX3, IMMT, ESCO2, SNRPA, NASP, ITGB5, TXNDC9,
GCN1, CWC25, NUP35, OR4K1, BRAP, CLCC1, CA5A, C1D, WSB2, GOLGA8N, RBSN, PDS5A, ZNRD2, ZNF91, PPARG, ZC3H13, UBE2S, NFYA, HSP90AA1, HASPIN, PTBP1, TMEM167A, FAM91A1, CD276, AKR1B15,
FUBP1, ZNF273, RNF123, API5, BMAL2, DCAF15, TOX4, HNRNPF, BARD1, DLST, ARL8B, CLDN6, PPME1, EIF2AK4, HAPLN2, TPM4, KRTAP5-3, RNF31, AQP7, RANBP1, SMIM3, CIRSR, FAR2, NDUFV1, KIF22,
CHTOP, KCNJ9, PDE4D, KLF16, DDA1, BCL2L2, NUDT16L1, TIPARP, PIAS1, POLR1G, ASH2L, VPS45, STRIP1, ATMIN, CTDNEP1, SHLD2, PDZK1, HJV, SP1, KIF2C, MRPS35, KEAP1, UFC1, CAMLG, H2AC21,
ANKRD11, CACNB3, RPP25, RIPK3, CHTF18, BRCA1, TEN1, CNN2, CCNF, ATP5MG, FKBP1A, FAAP20, BAP1, PRUNE1, UCHL5, SNRNP48, CHTF8, OTUD5, JAZF1, SAP130, ZFP36L2, H3-3B, ATXN10, DPM3, ZFC3H1,
ZNF730, PEAR1, CASC3, CCDC12, CLTCL1, BIRC2, WWTR1, TCERG1, ASCC3, UBE2V1, GOLGA6L6, CEP85, TXNRD1, ZFP36L1, KMT5B, OGFR, POGZ, CKS2, EPG5, TRAF2, KDM8, LDB1, DNAJA1, LGALS9B, MATN1,
BTAF1, METTL15, SEPTIN9, VCL, ELMO2, UBE2Z, LCMT1, UBR5, CDCA2, PDHA1, SUCLA2, KRAS, H3C11, STN1, SFTA2, ALG10B, TRIP13, VEZF1, H3C4, RGP1, VOPP1, RAF1, MACROH2A1, CCDC87, PPP6R3,
FAM50A, PDCD5, FBLIM1, UQCR11, THOC6, MPHOSPH8, RHOA, CIAO2A, DDN, SLC38A2, EIF5AL1, OR7G2, HSBP1, TNPO1, TMEM41B, DROSHA, EDC4, YWHAG, HOXB5, NFRKB, CEP55, TAF1D, TMSB10, ANXA8L1, DPY30,
PPM1G, CHD8, ASS1, ATP23, TBL1XR1, ALX3, OST4, RBM33, CDK6, GATAD2A, PPHLN1, SMARCC1, UBA6, BRD1, NCKAP1, SP2, RNF168, APC, ZNF638, COASY, ZNF428, RCC1L
